# Cul2-RING ubiquitin ligase complex

Organism: Homo sapiens
Source: Harmonizome dataset GO Cellular Component Annotations 2023
Set type: cellular component
Association: gene-cellular component associations from curated gene annotations
Measurement: association by literature curation

A ubiquitin ligase complex in which a cullin from the Cul2 subfamily and a RING domain protein form the catalytic core; substrate specificity is conferred by an elongin-BC adaptor and a SOCS/BC box protein. (Gene Ontology, GO_0031462)

Genes (24):
- ZSWIM5 (zinc finger SWIM-type containing 5)
- COMMD1 (copper metabolism domain containing 1)
- ZYG11A (zyg-11 family member A, cell cycle regulator)
- RBX1 (ring-box 1)
- CUL2 (cullin 2)
- ASB4 (ankyrin repeat and SOCS box containing 4)
- ELOB (elongin B)
- FEM1B (fem-1 homolog B)
- KLHDC10 (kelch domain containing 10)
- PRAMEF6 (PRAME family member 6)
- KLHDC2 (kelch domain containing 2)
- ZER1 (zyg-11 related cell cycle regulator)
- KLHDC3 (kelch domain containing 3)
- ELOC (elongin C)
- GLMN (glomulin)
- APPBP2 (amyloid beta precursor protein binding protein 2)
- PRAMEF9 (PRAME family member 9)
- PRAME (PRAME nuclear receptor transcriptional regulator)
- FEM1C (fem-1 homolog C)
- FEM1A (fem-1 homolog A)
- ZYG11B (zyg-11 family member B, cell cycle regulator)
- ZSWIM4 (zinc finger SWIM-type containing 4)
- ZSWIM8 (zinc finger SWIM-type containing 8)
- ZSWIM6 (zinc finger SWIM-type containing 6)

Link: http://amigo.geneontology.org/amigo/term/GO:0031462
